Rhizomys sinensis: curated Gene Ontology annotations
Source: UniProt-GOA
Evidence codes: ISS sequence or structural similarity

mitochondrial inner membrane (cellular component, GO:0005743)
- MT-CYB (Cytochrome b): located in, ISS
